Set: hsa-miR-380
Species: Homo sapiens
Database: Harmonizome dataset TargetScan Predicted Conserved microRNA Targets
Description: microRNA 380. microRNAs (miRNAs) are short (20-24 nt) non-coding RNAs that are involved in post-transcriptional regulation of gene expression in multicellular organisms by affecting both the stability and translation of mRNAs. miRNAs are transcribed by RNA polymerase II as part of capped and polyadenylated primary transcripts (pri-miRNAs) that can be either protein-coding or non-coding. The primary transcript is cleaved by the Drosha ribonuclease III enzyme to produce an approximately 70-nt stem-loop precursor miRNA (pre-miRNA), which is further cleaved by the cytoplasmic Dicer ribonuclease to generate the mature miRNA and antisense miRNA star (miRNA*) products. The mature miRNA is incorporated into a RNA-induced silencing complex (RISC), which recognizes target mRNAs through imperfect base pairing with the miRNA and most commonly results in translational inhibition or destabilization of the target mRNA. The RefSeq represents the predicted microRNA stem-loop. [provided by RefSeq, Sep 2009] (NCBI Entrez Gene Database, 494329)
Link: http://www.targetscan.org/cgi-bin/targetscan/vert_70/targetscan.cgi?mirg=hsa-miR-380
Set type: microRNA
Association: target gene-microRNA associations predicted using conserved miRNA seed sequences
Measurement: association by computational motif search

Genes (353):
BCOR, PDE6D, PROS1, ATXN2L, CUL5, HECA, C10orf88, RBM26, NME7, LTN1, TCEAL9, GNE, PTPN12, DDX5, N4BP2, XRCC4, RNF44, CNTN3, ADAMTS19, RBFOX1, USP49, ARHGEF3, KCNA4, KITLG, HTR7,
TSPYL1, SLC30A6, ALG9, KCNK10, SLC25A31, SNX30, TRIM36, STC1, PLAGL2, FAM167A, RBAK, IGF1, SLC13A1, ETV6, LMO7, RORA, MICAL2, CRISPLD1, HIPK2, PGAP1, TOMM70, ODF2L, UBE2N, EAF1, XRCC5,
ELMOD1, STYX, APAF1, ATP11C, SLMAP, CLDN22, SPRED1, PPP1R8, AKAP19, DCP1A, EZR, CADPS2, NEDD4L, PAX8, SNAP25, ENKUR, MLLT3, JADE1, PTER, PDGFD, UBE2B, GPD2, PTPRE, PDK1, CCDC170,
HACD4, CYP51A1, FXR1, FBXO21, TMEM255A, ACAP2, GNB5, B4GALT5, EIF4G2, LOC100507462, CCSER1, SETD6, TMEM167A, AHR, RC3H1, DCUN1D2, CAPN12, FOXO3, SH3KBP1, IL20RA, GABPA, SLC7A11, GPR173, TMEM167B, MLF1,
BRIP1, CLSPN, NAMPT, TPM4, TMEM106B, POLR2M, CYRIA, CAPS, ANO3, RAB21, ZFPM2, VAT1L, SLC2A13, NRDE2, TWF1, TFAP2B, SSPN, AGFG1, INHBE, MPRIP, RANBP9, ANO6, CARF, SLITRK4, GORAB,
DLAT, OR9Q1, IRF2, KLF3, EPS15, RBMS1, MEOX1, BRD10, KDM6A, CHD9, FLRT2, COG5, RPE, SP4, MIDEAS, RERG, KAZN, MAP3K21, NRF1, IGF1R, AFTPH, NRXN1, RERE, PMP22, SNX16,
ZDHHC17, NFYA, ACSL4, RGMB, KIF1B, ANKHD1, ZFP30, AKAP5, RBM12B, RHOB, EIF4E, ZNRF3, HMGB3, NRBF2, SMURF1, FRMD4A, ZNF207, LHX6, NTNG1, ESRP2, PPARGC1B, CDH2, UST, STK24, PLCH1,
AP4E1, MEF2C, UGDH, OSTM1, ZBTB20, HLCS, MB21D2, PGM3, LUC7L2, PARP8, MR1, HTR1F, UTY, CALML4, DCUN1D4, EPC2, SLC12A6, OTP, SIRAL1, STAU1, LYSMD3, FBN1, CTLA4, WDR82, LRRTM3,
EPB41L1, NT5E, CLASP2, FIGN, FBXO33, PAFAH1B1, ZNF423, UQCC1, MTTP, NR3C1, PCDH19, TENT4B, SNX9, ZDHHC7, DUSP8, ZBTB46, ID4, SEZ6L, SCN9A, SAMD4A, OCLN, SH2B3, PPP3R1, MATN3, PAPPA,
ANKRD17, GID4, UBE2D2, SCARA5, CDV3, SOCS1, HOMER3, TFDP1, NF2, HNRNPA3, IGFBP5, CBX5, LMLN, TPPP, TENM3, JPH4, MTDH, SLC6A15, ARMC8, EYA1, HDX, BDNF, LGALSL, ACVR2B, MID2,
TMEM170B, SAMTOR, HDAC5, WDR37, YTHDF3, SP3, PAPOLG, NRAS, AZIN1, RAB27A, DLX6, ARHGAP26, FRS2, TCF7L2, TMEM215, ERBIN, ARHGAP29, POU4F2, NRXN3, SOX12, KLHL5, NUCKS1, MARCHF1, ZDHHC20, LARP4,
NUDT12, KCNJ2, ATRN, GNA13, PPP6R3, ZNF148, ZFHX4, ACADSB, PDSS2, XPO4, SRCIN1, IPMK, CPEB4, MTX3, RAP1B, SLC12A5, CAPN7, AAK1, ZEB2, USP46, CCNT2, THRB, OSBPL6, ADAT2, TRPS1,
SMAD4, PUM2, TMEM33, SEPSECS, PEG10, PCDH11Y, LPP, TLL2, GDNF, CAMKK2, TMTC3, SEC23IP, GFPT1, DUSP19, KIF3B, MBNL1, STAMBP, TNRC6C, ZNF518A, ATP13A3, FOXP2, ITGAV, MAF, PRTG, CDC42EP3,
ZNF275, SAMD8, UBASH3B, SDK2, CTDSPL2, RBMS3, ADAMTS5, PDK3, C1orf21, SHANK2, APBB2, HIC2, QKI, ZFX, CREBZF, RAB11A, PHIP, L2HGDH, SNX13, TRMT9B, KCNN3, KMO, CYBRD1, LIN28B, CISD2,
NFIA, SMC1A, METTL8
